# 6-phosphofructokinase activity

Organism: Homo sapiens
Source: Gene Ontology annotations
Aspect: molecular function
Evidence codes: EXP inferred from experiment; IBA biological aspect of ancestor; IDA direct assay; IEA electronic annotation; IMP mutant phenotype; ISS sequence or structural similarity; NAS non-traceable author statement; TAS traceable author statement

Catalysis of the reaction: ATP + D-fructose-6-phosphate = ADP + D-fructose 1,6-bisphosphate.

Genes annotated directly (3):
- PFKL (phosphofructokinase, liver type): contributes to, IMP PMID:6227635 | enables, IDA PMID:22923583; EXP PMID:2960695; IDA PMID:6444532; EXP PMID:6444721; 6 more
- PFKM (phosphofructokinase, muscle): enables, IMP PMID:25796446; EXP PMID:2960695; IMP PMID:6444532; EXP PMID:6444721; 7 more
- PFKP (phosphofructokinase, platelet): enables, TAS PMID:1834056; EXP PMID:2960695; EXP PMID:6444721; EXP PMID:6451249; 4 more

Complexes and other annotated entities (1):
- 6-phosphofructokinase, M4 homotetramer: enables, NAS PMID:24817713

Identifier: GO:0003872
Synonyms: 6-phosphofructokinase reduction
Parent terms: is a phosphofructokinase activity
